Set: VZ in dorsomedial extrastriate cortex (V2)
Species: Homo sapiens
Database: Harmonizome dataset Allen Brain Atlas Prenatal Human Brain Tissue Gene Expression Profiles
Set type: tissue
Association: gene-tissue associations by differential expression of gene across tissues
Measurement: gene expression by microarray

High expression (1642):
MIR9-3HG, PEX10, DSC3, HMGA2, DNAJC1, SLC35D1, DENND11, MAT2B, NHLRC2, LINC00339, ADAM10, LOC100129138, APOBEC3H, RAB8B, GTF3C3, WBP4, SOAT1, CTSF, ADH5, FNTA, WDFY2, GCA, FAS, E2F3, GNRHR2,
CSTF1, MSH2, NIFK, POLD3, GNS, PGM2, PPP6R3, RAD17, POT1, SELENOP, COMMD10, PIK3C3, PRORP, NUP37, TMEM273, UFSP2, CHST10, SDHD, ZDHHC15, ADAM17, SYT11, RAB3GAP2, HROB, LRRC58, CCT6A2P,
ORC3, CNMD, CCN1, PELI2, ZNF395, CREB5, DHX40, NEMP1, SUV39H2, LBR, MKLN1, DAPK2, STK3, FADS1, ZNF784, CTAGE10P, LOC389895, LOC389831, RPA2, TMEM98, IPO11, PHIP, XRRA1, LRRC37BP1, OR51I2,
NADK2, NKAIN3, FEN1, TXNDC12, SLC25A43, FAM111A, TP53, GZMH, LRATD2, USP44, MRPS22, ADAM9, STAG2, G3BP1, NUP133, ITGA2, HNRNPR, NUP58, NUP35, MAT2A, NUP107, SHROOM3, NIF3L1, TMCO1, SEPTIN11,
ZNF227, OR56B1, E2F5, NUS1, PLAGL2, MTERF3, MAGOH, UBE2NL, MSH6, PRIM2, RPA1, SLC71A2, MPLKIP, SLC9A3-OT1, E2F6, HDHD2, KNTC1, RAD54B, DIAPH3, PRTFDC1, HNRNPC, SDC4, DCAF13, ZNF511, LTBP1,
CCDC127, RNF2, TMA16, METTL15, TSPAN6, ZNF182, PRIMPOL, SLC25A24, FXR1, NAA50, MPDU1, DERL2, PAN3, PAXIP1, CLNS1A, AP3B1, TMX1, RAD51C, TEFM, SEPSECS, WDR45B, P3H2, TBC1D1, PNRC2, DHX15,
TUSC1, ARID5A, SASS6, TIMM10B, CSTF2T, ZDHHC6, PPWD1, IGF2BP3, ADGRA3, VNN1, TIPIN, ABCB10, GPR63, MRPL17, MAMDC2, DRAM2, POLI, EGLN3, PHF13, CEPT1, MCMBP, ZCCHC9, CDON, LIPG, RFC5,
POGLUT2, RPAP2, CDIN1, PDGFD, JAM3, C2orf68, SLC35F5, LAPTM4B, PSMB1, USP25, PPT1, REXO2, RNA28S5, IFNGR1, STON1-GTF2A1L, UGGT2, GCFC2, TARDBP, DCLRE1A, MCM6, AEBP2, WEE1, LOC653653, MRPL13, ZNF22,
CCDC134, GPX3, C5, PRKD1, UFL1, ATAD5, UBE3B, C3orf38, ADNP2, CBR3, GATM, TMPRSS5, EPC1, MOB1A, CERS5, RRM1, DSG2, NUP54, BTG3, CCT6A, STOX1, YOD1, DTWD1, AXL, INTS14,
MCM3, EXTL2, DLGAP1-AS2, SYNE2, ALG2, PCGF6, MBD2, HIBCH, NAE1, DIAPH2, PLEKHG4, MCM4, ANGPTL1, DPM1, FUNDC1, DNAJC10, ZKSCAN3, CDH23, LIMD1, NFE2L2, TRMT2A, BMPR1A, RMI2, MANEA, RCL1,
PSIP1, PTAR1, TMEM68, USP39, MARVELD1, NUP155, JADE1, FYCO1, TRDMT1, UHRF2, BRIX1, POLR2M, RFC4, ALG10B, SLC4A8, LOC440181, ZNF257, GMCL1, GPC4, INSIG1, TTC32, KIFBP, SYPL1, RAB5IF, GMPS,
WASHC5, CENPQ, HSPA14, TFCP2, ZNF287, ADK, CTDSP1, ACTL6A, SKIL, TTC23, SERTAD1, FZD3, NOC3L, MTARC1, PCSK6, ZW10, FADD, AP3M1, IMMP2L, TSEN15, VAMP3, PHLPP1, ATG4C, STAT1, CREM,
PAICS, NAP1L1, HES1, NAPEPLD, LYSET, KCNJ10, SLC49A4, BUD13, TCF19, HELLS, FSTL1, L3HYPDH, MOB3B, LIFR, CASP7, CLTRN, WASHC4, SMCHD1, RYK, DPH6, AJUBA, MTARC2, TMEM63A, MTREX, LNPEP,
SAP30L, REST, SOX9-AS1, ERI2, ZNF322, MRPL39, DMRT3, LRRCC1, GMNN, TBL1XR1, LRRC42, SCARA3, EVC2, HAUS8, RBBP4, SOX9, SULT1C4, PEX12, PRPF40A, SNX6, PACSIN3, PTCD3, FZD8, HERC6, POLA1,
DCLRE1B, H2AZ1, SPRED1, B4GALT4, CC2D2A, TEX15, TOPBP1, DHFR, ETAA1, GSTO2, PPP1CC, ASB3, ITGB8, NEDD1, ZNF559, FABP5, OR5K1, LRIG1, PI4K2B, FABP5P3, OPLAH, ARHGAP12, RPS6KB1, TAF9B, DHX32,
TWSG1, MYO10, DEK, LRRC1, HAT1, GPR137B, AHSA2P, TCIM, CNN3, TMEM267, URB2, ZBED8, CYP4F35P, SHCBP1, RAD18, SFT2D1, CRB2, ARL1, KIF1B, KDM3A, DDAH1, GAB1, RIGI, XPO1, SENP2,
PPAT, PLSCR1, HMGB1, RPS27L, FGFBP3, UBXN8, ATG2B, STT3A, NUFIP2, GPBP1, KHDC4, RAN, CWF19L2, RIT1, UGDH, PRKCQ-AS1, PRDX4, HBP1, TEF, POLE2, SNX8, BCCIP, TENT2, ERAP1, NHLRC3,
MTAP, SDCBP, AFG2A, UHRF1, GK5, CDK2, TUBD1, EVA1C, CENPH, GRTP1, SGO2, LOC649330, DUOX2, VSIG10, XPOT, LOC728533, NAALADL1, GLCCI1, COL4A5, PCGF5, SLC2A10, SOX6, THYN1, CKLF, SMIM15,
ABHD3, THAP5, OSGEPL1, RPA4, RBMXL2, SUCO, HAUS1, RANBP1, CKS2, RECK, CCDC28A, RBM41, NSUN7, TLR3, GALNT5, MRPL47, ADAD1, APIP, THAP12, GPN3, HEATR5A, SLC2A8, CKAP2, SFXN1, NEDD4,
STK26, NRARP, DNAJA1, RBM15, CHD1, NOX4, SALL3, MUC1, AGO3, PPP1R15B, MRPL19, MLH1, MLLT10, NUDCD2, SEPTIN2, ZNF367, TCEA1, CTR9, WDR89, SFT2D2, NOP9, FGFR3, TMPO, SEC22A, LIN9,
SAXO6, NOTCH1, KNL1, DDX11, RPF1, KATNA1, DONSON, SNRPG, PEX11A, SMAD5, GANC, BKGD, PRIM1, SRBD1, KHNYN, JPT2, WDR19, BBS2, FKBP14, GALM, BARD1, DNAJC25-GNG10, MRE11, TMEM116, LINC00977,
MAPK1IP1L, PIGA, LDLRAP1, AQR, HACE1, ITPRID2, FURIN, ZNF217, DIPK1C, GJC1, MAP2K6, SKA1, ABCB4, CARNMT1, ZNF426, GRSF1, ACSS3, CEP192, RBM12B, NEMP2, WDHD1, ARL6IP6, TSN, RPA3, TNFRSF12A,
HADH, CDCA2, CD58, ARHGAP5, ZNF107, GULP1, LSM1, APH1B, MMS22L, TFAP2C, KRIT1, SRRM1, DEPDC1, TMEM140, RBM7, ADRB2, EXT1, YES1, SFRP1, LARP4, PTGR3, ACADM, ZMYM1, ID4, MED6,
MRPL50, GNL1, OSTCP2, VCAM1, COL11A1, OARD1, PEX2, SMC2, FANCM, CTSL3P, RCN1, DHFR2, MICU2, PUM2, EFHD1, MGME1, PAPOLA, IAH1, FAM111B, SLC10A7, PLEKHG4B, GATAD1, LDLR, DTL, POGLUT1,
PARP1, CEP43, ARPP19, ROR1, DSN1, ADAMTS6, WTAP, CENPF, LTBP3, GLI3, FKBP9P1, MFSD8, THAP7-AS1, RPL22L1, DELE1, COA1, PLAG1, IMP3, SEC14L3, FIGNL1, LOC399815, IL36R, PEX19, TEX30, TIMMDC1,
LOC100127886, GPR180, MBTD1, MED28, MCL1, RGR, CDC73, INTU, RCN2, THSD1, AGGF1, IMPACT, TMEM216, CIAO2A, ZGRF1, SNX5, DDX60, RAD21, PDCL, COPB1, IQGAP1, TMEM132B, E2F7, DNAJC9, LRIG3,
HIF1AN, ASAP2, NOTCH3, DEPDC1B, C19orf18, DVL2, PRPS1L1, CELSR1, ZNF37A, ERBB2, C1RL, PLIN2, KNSTRN, CA3, LRP4, UBXN2A, ARAF, LOC730101, PPA1, C18orf54, KIF20B, PAFAH2, SLC1A5, ABRAXAS1, OR2A1,
BRCA2, ZDHHC13, UBR5, GMFB, OSTC, CTNNAL1, SMC5, CDO1, SAP30, ALG8, ZNF304, RNASE4, PHTF1, NFYB, MRPL51, UMAD1, SETBP1, PSAT1, ZSCAN32, KRCC1, NEIL3, C1orf174, CALHM2, CNIH4, MTA3,
NUAK2, TUT1, PARP14, ORMDL1, BCKDHB, RFC1, FAM91A1, MEPCE, NOD1, SPDL1, PDK4, PRMT3, NXT2, SMARCA5, TIFA, CD2AP, RIN2, ITGAV, RIOK2, TGDS, GSPT1, CTSLP6, GDF6, PSMA1, EED,
DUT, SNTN, ZSCAN30, M6PR, ELF1, CHEK1, CPSF3, STON1, ZNF518B, BAG4, BBX, EXOSC9, EXOSC3, KLHDC2, AIF1L, IER3IP1, FBXO8, CEBPZ, ARHGEF40, DPH3P1, TMEM87B, WIPF3, PPIH, FBXO32, UNC119B,
LDLRAD3, CDAN1, LINC00687, TMEM67, SPICE1, SEPTIN10, PLCE1, SOCS4, BBS10, TM2D1, RLIMP3, GLO1, RALGAPA2, CTDSP2, TMEM248, SNAPC1, TMED7, PIGM, SPOPL, CTSO, TMEM60, LZTFL1, ETNK1, CKS1BP6, BST2,
ALYREF, RIPOR3, SUPT16H, GEM, INSL5, VEZF1, TAF1B, FGF14-AS2, PPM1D, FOXO4, WDR53, LIMA1, LRR1, ACSM1, IFT25, H2AB1, HDLBP, ECT2, NNMT, USP1, WDR35, FANCI, YTHDF3, TRIM24, GTF2F2,
TTK, EXOSC8, CLDN22, PHF11, MITD1, PGRMC2, ITGB1, RTRAF, MSH5, PRP4K, ERAP2, NUDT21, KDELR2, SENP1, DENND4C, ACSM3, NCAPG, ARFGEF2, PALLD, SYAP1, SLC5A4, DBF4, SCARNA17, LOC728819, HSPE1,
CENPK, ASNSD1, PPP2R3C, KYAT3, RHOQ, HSDL2, FBXO5, DKC1, PROSER2, ALG5, LOXL4, CABCOCO1, FBXO43, NOTCH2NLA, SMC4, DCBLD2, PRDM16, KDM6A, THBS2, USP16, ZWILCH, PARPBP, VMA21, POLR1F, COL9A1,
AGA, SLC16A9, WDCP, CHEK2, ZNF334, TRA2B, IL33, LOC90246, KLF3, ZNF439, COX15, CASP3, GINS3, SERTAD3, SOX3, FANCC, CRYAA, DIS3, EVA1A, AK2, RIF1, EHMT1, PARD6B, CALCOCO2, MCM9,
SUV39H1, PALS1, SWAP70, ERMP1, DDX6, RUFY1, IFT38, EMC3-AS1, IVD, SAT1, AGPAT5, RBBP8, SLC25A37, MUTYH, CRIPT, ARL13B, MRPL58, NPAT, ZNF732, TDP1, BTBD16, CTH, HSPD1, MAPK1, BIRC2,
CDYL, MIS18BP1, ITPRID1, USP28, BTBD7, GK3, ZNF582, DUSP10, PCNA, HAUS4, KBTBD12, TSPAN12, PIF1, MAGOHB, SEC22B, IGSF11, NSMCE2, ALDH3A2, DHRSX, MEGF10, NRG1, OTX1, SUGCT, CAPZA1, BATF2,
ANKHD1, NEK7, METTL23, FARS2, RSRP1, RAB32, MTMR10, CRLS1, SEPHS1, CRYZ, RP2, FGGY, HSPA13, WDR36, MMP14, LOC285074, ACAP2, NIPSNAP2, ANKFN1, MSRB3, MORC4, CTSV, CYP7A1, UBE2D3, OSTCP1,
KIF14, MPDZ, MRPL22, CNIH1, TRIM59, INHBB, PTPN12, ITGB5, POFUT3, OGT, BUB1B, MTRF1, MRPS31, HMGN3, P4HA1, ATP11A, OIP5, BTAF1, ETV5, SAMD9L, ACADSB, PROM2, S1PR1, ZNF121, CRYBG1,
PNP, IKBIP, RFX2, TTF2, NIPA2, ABCD3, UBR7, LEKR1, MTHFD1, ELP4, GALK1, MYCBP, KLHL27, DNMBP, TOB2, ADGRG6, CAAP1, MIR924HG, MMADHC, ABCB7, ELL3, PIH1D1, TFAMP1, MED1, TCTN3,
MTTP, CHEK2P2, OR7G1, SPTLC1, TSPAN31, PRELID3B, ILK, INSIG2, SOX21, MGARP, NEK4, ZNF691, SERP1, PPIL3, POLA2, IQCB1, SUZ12, ITGAE, AGPAT2, SP1, CUL4A, TMEM41A, C19orf38, COL4A6, CENPC,
SIVA1, SFRP2, TCERG1, PPIE, EFNA4, NUP210, DTWD2, PTRH2, SDHAF3, QKI, MSANTD4, BUB3, RIDA, RAD1, COQ2, WDR49, TP53I13, TRIP10, SKA2, UBE2N, TRMT11, OPN3, MAST4, TEAD3, GATA5,
KIF23, MRPL9, CD69, IMMP1L, ZRANB2, SELENOK, ARFIP1, CYBRD1, DTX3L, ZNF670, PSMA3, FAHD2A, FMR1, TMBIM6, CAT, VIM, CD47, CRISPLD1, NAGA, WAC, RPP30, SMIM30, TMEM243, FASTKD2, LOC645752,
SHMT1, PGGT1B, TMED5, SAMD9, TMED10P1, PLK4, EPG5, NR2E1, SMIM3, KRT7, FAM227B, ZZZ3, MPST, ASAP1-IT1, APBB2, TMEM237, YAP1, PPM1A, PALB2, OR2A20P, ENY2, SMAD4, LACTB2, POP4, RFT1,
ZBTB14, SEC11A, TMLHE, SMURF2, ACAD11, DDX50, FDX1, FKBP9, CCNE2, SPATA13, GLT8D1, NDUFA6, IQCC, SPTSSA, SPART, CCDC88B, ERI1, CCNT2, SUCLG2, SLC60A2, DHX9, TEAD1, CALU, PCLAF, PDIA6,
CPNE3, PRELID2, GAS1, ORC6, ZNF501, NACC2, CFAP300, PLOD2, SCYL3, PRAME, HEG1, EMC6, SALL1, TRIP6, RMDN1, LOXL1, NOTCH2, PCMTD2, INPPL1, ANGEL2, FMO5, DLEU1, ITPRIPL1, POLQ, TET1,
ANKRD27, ISCA2, USO1, POC1B, DERL3, SUMF1, C19orf48P, ECHDC2, ERLIN2, DPY19L4, SLC47A1, ACBD7, TMEM231, LIPT2, TOR1AIP1, ACP1, GUCD1, CDKN1B, OAS3, GOLM1, PLA2G3, PIGF, GLYATL2, PTPRZ1, LOC100128416,
PKN3, EIF2S1, PHKA1, EIF3M, MTBP, H2BC21, KIF27, CDCA7, BST1, IL13, RDX, KRI1, CTBP2, FILIP1, GPHRB, GPBP1L1, ABHD15, HEXB, TYW3, C1QL1, PTTG1IP, HSPE1P7, SP110, HAUS3, KRTAP11-1,
ZMAT1, ANLN, KDM3B, DPPA3P2, NPHP3, LOC644422, PIK3C2A, OAT, SGCE, TROAP, GPT2, ATP6V0A2, MICA, RNF139, NEDD4L, MED14, CEP44, ATRAID, RPS7, BNIP3L, MAP7D3, LRCH3, SFXN2, ANAPC1, RNF130,
GSTO1, TMEM14C, TMEM218, RMDN3, CDK4, THOC2, USPL1, FAM117A, DUSP11, PPIL4, CAND1, ZNF816, TNIP2, BOC, CENPN, BRCA1, FIRRM, PCNX4, RNASEH2B, EME1, CHD1L, TAF1A, CMTM3, POLDIP3, THAP7,
LSM14A, BRD7, NECAP2, PRKD3, CTNND1, SLF2, ORC1, CKS1B, RNF149, LOC388849, GNG12, GIN1, OR8B3, TIGD6, KCNJ13, ESCO2, ZNF567, LOC100287728, SPATA22, NMRK2, CCDC47, LAMP2, TRAM1, EIF2D, FLJ45513,
COA5, DET1, CDK2AP1, SNAP23, OMA1, C8orf76, CCNG1, MAD2L1, RLN2, RTTN, SMNDC1, LDHA, ECI2, SPR, ZNF24, DOK1, ATF6, ICE1, PARP9, PPP1R13L, MMUT, XPO4, DARS1, CMTM6, SORT1,
WSCD1, ATF1, TRIM21, CBR1, SMO, TNFRSF19, TMEM39A, CUTC, TOPORS, OSER1, DESI2, RGPD8, TRIAP1, DIPK2A, BCL2L12, IFIH1, NCAPH, ARID2, ARSL, SORD, GOLPH3L, NUFIP1, C5orf15, TGIF1, FAT1,
CYFIP1, FAN1, N4BP2L2, VENTX, MYNN, G6PC3, TIGD4, AZI2, MCM2, KIF11, RAD51, GCLM, TMEM14B, DCUN1D5, DR1, SAPCD1, MPPED2, FGFBP2, SYCE2, H1-3, ASAP3, CDK1, PSTPIP2, ZNF451, NUF2,
KIF15, MND1, THUMPD1, ELOVL2, ZNF93, EAPP, RAD51AP1, ZSWIM8, SNX13, FBXO17, LINC01560, DMXL1, CNKSR3, SLC38A9, ZNF845, SPIN4, TBC1D15, SCAF11, PIGY, GSTM2P1, KTN1, TLK1, CDK12, ZMYM5, CA12,
RIBC2, CCT6B, HDAC1, DTYMK, TFAM, ZNF576, WDR75, MINDY2, PDCL3, HSD17B4, H2BC15, CLN5, ZSCAN31, MLC1, MCUB, MYO6, HYMAI, PSMD5, PHLDA1, FANCG, ASTE1, PBXIP1, LOC341378, RAB21, PLEKHA7,
RFWD3, OR52R1, NDC1, EIF3J-DT, CDT1, RABGAP1L, PUDP, VANGL1, RINT1, HAUS6, GDI2, LRRC57, KAT7, HADHB, IL13RA2, PCBD2, EXOC4, FZD2, DNAAF3, EXO1, TMEM165, CDC23, IL7, NUDT7, ASPM,
APPL2, NOL11, PBK, MAP3K20, KIF4A, IQGAP2, TIAL1, RLN1, IL12RB1, ANKRD18DP, COL5A1, CYP39A1, JKAMP, BORA, NUDT9P1, RNF141, STXBP3, ARHGEF6, SAV1, ZNF230, MASTL, ARK2N, BAGE3, PSRC1, ZC3H11A,
MTDH, MOV10, HNMT, SAR1B, ZNF410, SUSD1, PLP2, LOC100132831, BORCS5, ZNF438, ITFG2, TPM1, PGM3, MIEF1, NIPBL, CDKN3, ATP1A1-AS1, RFC2, GPR156, HERC5, ZNF266, PCMTD1, TSPAN3, FAXDC2, CYP4V2,
ADPGK, RNF213, ERF, GSTM5, RARRES2, TMEM18, CCDC18, PON2, SRSF7, SPG11, BAZ2B, CENPI, SYTL4, MTM1, KRT10-AS1, ATP6V0E1, RAB9BP1, SSB, YME1L1, HMGB2, PIH1D2, MIB1, CHD6, WDR12, INVS,
LGALS3, VPS54, ITK, SPCS2, PDCD4, BLM, AGBL2, ZRANB1, CENPU, ZHX2, WAPL, FZD6, RCBTB2, ABI2, BTG2, XBP1, PRC1, GEMIN6, C8orf88, TCTN1, LOC645769, EIF5A2, RLF, C1GALT1C1, DDX18,
EFNB2, THAP10, ASXL2, KLF15, NSUN3, TOP2A, GDAP2, EEF1AKMT2, IRAK1BP1, LARP7, DNA2, COMMD8, PXDN, RPN1, ADAM15, ROCK2, PIGN, FAM182A, ZPBP, RAVER2, DIMT1, FEM1B, FAM199X, DMRTA2, PDIA4,
LOC254028, EEF1AKMT3, FUCA2, MOCOS, TGIF2, MED12L, P4HB, GPX7, MTFR2, DRAM1, HEMK2, CNTFR, SLC20A1, KPNB1, GALNT12, RBM48, USH1C, TTLL4, H1-1, MNS1, IL11RA, ANKRD35, ARF6, ZNF561, HEPACAM2,
PDSS2, ATP23, IKZF2, GPX8, TST, SLC4A11, TOM1, SLC35A3, BICC1, JAM2, ASF1B, TFPI2, LAMA3, ACP6, PRSS33, TEAD2, HMGN4, AZIN2, TLR1, ADGRV1, THOC6, SREBF1, ATP11B, NEK2, UNC50,
LOC727820, UBE2D2, CASP1, PDCD10, TYMS, TAP1, TRAIP, LXN, EEF1D, CUTALP, NOSTRIN, MYORG, ZNF76, ITGB3BP, BNIP2, DDIAS, MIR1915HG, SCCPDH, SPACDR, CCDC25, ZNF778, FBN2, KCTD9P6, LRRC17, CNTLN,
INTS8, ASB7, HAUS5, ABT1, NKAP, RLBP1, TWF1, MALAT1, RABL3, ARHGAP1, ABCD4, UBA3, PAWR, SPATA24, BMPR1B, TBL1Y, PDPN
